Compound: GNE-7883
Species: Homo sapiens
Database: Probes & Drugs

Targets (4):
- TEAD2 (TEA domain transcription factor 2): binding agent; biochemical pActivity 8.0
- TEAD1 (TEA domain transcription factor 1): binding agent; biochemical pActivity 7.35
- TEAD3 (TEA domain transcription factor 3): binding agent; biochemical pActivity 7.02
- TEAD4 (TEA domain transcription factor 4): binding agent; biochemical pActivity 7.52
